Hexobarbital
Homo sapiens, DSigDB

Evidence: PubChem bioassay activity

Targets (1):
- NR0B1 (nuclear receptor subfamily 0 group B member 1)
